# positive regulation of RNA metabolic process

Organism: Homo sapiens
Source: Harmonizome dataset GO Biological Process Annotations 2025
Set type: biological process
Association: gene-biological process associations from curated gene annotations
Measurement: association by literature curation

Any process that activates or increases the frequency, rate or extent of the chemical reactions and pathways involving RNA. (Gene Ontology, GO_0051254)

Genes (21):
- BUD23 (BUD23 rRNA methyltransferase and ribosome maturation factor)
- DIMT1 (DIM1 rRNA methyltransferase and ribosome maturation factor)
- DXO (decapping exoribonuclease)
- GRSF1 (G-rich RNA sequence binding factor 1)
- HEATR1 (HEAT repeat containing 1)
- HRAS (HRas proto-oncogene, GTPase)
- IL1B (interleukin 1 beta)
- LIN28B (lin-28 RNA binding posttranscriptional regulator B)
- NFKB1 (nuclear factor kappa B subunit 1)
- NMD3 (NMD3 ribosome export adaptor)
- PNPT1 (polyribonucleotide nucleotidyltransferase 1)
- RELA (RELA proto-oncogene, NF-kB subunit)
- RIOK1 (RIO kinase 1)
- RIOK2 (RIO kinase 2)
- SIRT7 (sirtuin 7)
- SUPV3L1 (Suv3 like RNA helicase)
- TRMT112 (tRNA methyltransferase activator subunit 11-2)
- UTP15 (UTP15 small subunit processome component)
- WDR43 (WD repeat domain 43)
- WDR75 (WD repeat domain 75)
- ZC3H18 (zinc finger CCCH-type containing 18)

Link: http://amigo.geneontology.org/amigo/term/GO:0051254
